# PMC9198838-Table 1.XLSX-91SRGs-AKT3 AKT3

Organism: Homo sapiens
Source: Enrichr library Rummagene kinases
Set type: gene sets mined from supplementary tables of open-access papers
Resource: https://rummagene.com/

Genes (93):
ABI3 ABL1 ARG2 ATM B2M BCL6 BMAL1 BMPR1A CALR CDK2 CDK6 CDKN1A CDKN1B CDKN2A CDKN2B CGAS ECRG4 EEF1E1 FBXO5 H2AX HMGA1 HMGA2 HRAS ID2 IGF1R
ING2 KAT5 KAT6A KIR2DL1 KIR2DL2 KIR2DL3 KIR2DL4 KIR2DL5A KIR2DL5B KIR2DP1 KIR2DS1 KIR2DS2 KIR2DS3 KIR2DS4 KIR2DS5 KIR3DL1 KIR3DL2 KIR3DL3 KIR3DP1 KIR3DS1 MAP2K1 MAP2K3 MAP2K4 MAP2K6 MAP2K7
MAP3K3 MAP3K5 MAPK10 MAPK11 MAPK14 MAPK8 MAPK9 MAPKAPK5 NEK4 NEK6 NSMCE2 NUAK1 OPA1 PAWR PLA2R1 PLK2 PML PNPT1 PRKCD PRMT6 RBL1 RSL1D1 SIRT1 SLC30A10 SMC5
SMC6 SPI1 SRF TBX2 TBX3 TERF2 TERT TP53 TWIST1 ULK3 VASH1 WNT16 YBX1 YPEL3 ZKSCAN3 ZKSCAN4 ZMPSTE24 ZNF277

Study: PMC9198838
